Drugs and their targets in the Therapeutic Target Database (DSigDB)
Organism: Homo sapiens
Each line gives the genes, then the name.

inhibitor of NOS1, NOS2 -> CHEMBL184798
inhibitor of NOS1, NOS2 -> CHEMBL114500
inhibitor of NOS1, NOS2 -> CHEMBL186985
inhibitor of NOS1, NOS3 -> Nitro-L-arginine
inhibitor of NOS1, NOS3 -> CHEMBL233022
inhibitor of NOS1, NOS3 -> CHEMBL397745
inhibitor of NOS1, NOS3 -> CHEMBL451666
inhibitor of NOS1, NOS3 -> CHEMBL185585
inhibitor of NOS1, NOS3, NOS2 -> PIPERIDIN-2-IMINE
inhibitor of NOS1, NOS3, NOS2 -> CHEMBL363477
inhibitor of NOS1, NOS3, NOS2 -> L-NIO
inhibitor of NOS1, NOS3, NOS2 -> 3-Bromo-1H-indazole-7-carbonitrile
inhibitor of NOS1, NOS3, NOS2 -> 3-bromo-7-nitroindazole
inhibitor of NOS1, NOS3, NOS2 -> CHEMBL187008
inhibitor of NOS1, NOS3, NOS2 -> CHEMBL197234
inhibitor of NOS1, NOS3, NOS2 -> CHEMBL185024
inhibitor of NOS1, NOS3, NOS2 -> 7-nitroindazole
inhibitor of NOS1, NOS3, NOS2 -> CHEMBL186856
inhibitor of NOS1, NOS3, NOS2 -> N-(3-(AMINOMETHYL)BENZYL)ACETAMIDINE
inhibitor of NOS1, NOS3, NOS2 -> delta-N-Methylarginine
inhibitor of NOS1, NOS3, NOS2 -> CHEMBL302657
inhibitor of NOS1, NOS3, NOS2 -> CHEMBL450726
inhibitor of NOS1, NOS3, NOS2 -> CHEMBL185833
inhibitor of NOS1, NOS3, NOS2 -> CHEMBL60424
inhibitor of NOS1, NOS3, NOS2 -> CHEMBL6808
inhibitor of NOS1, NOS3, NOS2 -> CHEMBL353794
inhibitor of NOS1, NOS3, NOS2 -> CHEMBL185584
inhibitor of NOS1, NOS3, NOS2 -> 2-Aminothiazoline
inhibitor of NOS1, NOS3, NOS2 -> CHEMBL365849
inhibitor of NOS1, NOS3, NOS2 -> CHEMBL315194
inhibitor of NOS1, NOS3, NOS2 -> CHEMBL365202
inhibitor of NOS1, NOS3, NOS2 -> L-thiocitrulline
inhibitor of NOS1, NOS3, NOS2 -> 3,4-dihydro-2H-pyrrol-5-amine
inhibitor of NOS1, NOS3, NOS2 -> CHEMBL442896
inhibitor of NOS1, NOS3, NOS2 -> CHEMBL359703
inhibitor of NOS1, NOS3, NOS2 -> CHEMBL294609
inhibitor of NOS1, NOS3, NOS2 -> CHEMBL364999
inhibitor of NOS1, NOS3, NOS2 -> CHEMBL183012
inhibitor of NOS1, NOS3, NOS2 -> AGN-PC-075EXX
inhibitor of NOS1, NOS3, NOS2 -> CHEMBL360616
